Bothnian type palmoplantar keratoderma
Homo sapiens, Alliance of Genome Resources disease annotations

A nonepidermolytic palmoplantar keratoderma characterized by a diffuse nonepidermolytic form of palmoplantar keratoderma where the affected areas take on a white, spongy appearance upon exposure to water that has material basis in heterozygous mutation in the AQP5 gene on chromosome 12q13.12.

Identifier: DOID:0111707
Synonyms: Diffuse Palmoplantar Keratoderma, Bothnian Type; PPKB
Parent terms: is a nonepidermolytic palmoplantar keratoderma; is a autosomal dominant disease; is a Diffuse Palmoplantar Keratoderma
Evidence codes: IAGP association of genotype and phenotype

Associated genes (1):
- AQP5 (aquaporin 5): implicated, IAGP
